Organism: Homo sapiens
Source: MSigDB 2026.2.Hs, GO molecular function

Members (8):
FBL MRM2 BCDIN3D MRM1 FTSJ3 MRM3 HENMT1 FBLL1

Gene list: GOMF_RNA_2_O_METHYLTRANSFERASE_ACTIVITY
RNA 2'-O-methyltransferase activity
Exact source: GO:0062105
